Tumor expressed melanoma antigen (PRAME)
Therapeutic Target Database, clinical trial target

Gene: PRAME
Synonyms: Preferentially expressed antigen of melanoma; Opa-interacting protein 4; OIP-4; Melanoma antigen preferentially expressed in tumors; MAPE
Function: Functions as a transcriptional repressor, inhibiting the signaling of retinoic acid through the retinoic acid receptors RARA, RARB and RARG. Prevents retinoic acid-induced cell proliferation arrest, differentiation and apoptosis.

Drugs by highest clinical status
Phase 1/2: IMC-F106C
Phase 1: IMA 203
